Organism: Caenorhabditis elegans
Source: Alliance of Genome Resources disease annotations
Evidence codes: IEA electronic annotation

Associated genes (6):
- scav-1 (SCAVenger receptor (CD36 family) related): implicated via orthology, IEA based on SCARB2 (Hsa)
- scav-2 (SCAVenger receptor (CD36 family) related): implicated via orthology, IEA based on SCARB2 (Hsa)
- scav-3 (Sensory neuron membrane protein 2): implicated via orthology, IEA based on SCARB2 (Hsa)
- scav-4 (SCAVenger receptor (CD36 family) related): implicated via orthology, IEA based on SCARB2 (Hsa)
- scav-5 (SCAVenger receptor (CD36 family) related): implicated via orthology, IEA based on SCARB2 (Hsa)
- scav-6 (SCAVenger receptor (CD36 family) related): implicated via orthology, IEA based on SCARB2 (Hsa)

Disease: progressive myoclonus epilepsy 4
A progressive myoclonus epilepsy characterized by progressive myoclonic epilepsy often associated with renal failure that has material basis in homozygous or compound heterozygous of mutation in the SCARB2 gene on chromosome 4q21.1.
Identifier: DOID:0111444
Synonyms: action myoclonus-renal failure syndrome; AMRF; EPM4; myoclonus nephropathy syndrome; myoclonus-nephropathy syndromes; progressive myoclonic epilepsy 4
Parent terms: is a autosomal recessive disease; is a kidney failure; is a progressive myoclonus epilepsy
